U1 snRNP (GO:0005685)
Caenorhabditis elegans, WormEnrichr library GO Cellular Component 2018

Set type: genes annotated to a Gene Ontology cellular component

Genes (18):
F40F8.11, let-756, luc-7L, luc-7L3, prp-39, prp-40, rnp-2, rnp-3, rnp-7, snr-1, snr-2, snr-3, snr-4, snr-5, snr-6, snr-7, snrp-3, Y119D3B.12
